mmu04120 Ubiquitin mediated proteolysis
Mus musculus, miEAA, miRWalk Pathways mature

microRNAs (34):
- mmu-miR-19b-3p
- mmu-miR-451a
- mmu-miR-7b-5p
- mmu-miR-425-5p
- mmu-miR-155-5p
- mmu-miR-340-5p
- mmu-miR-149-5p
- mmu-miR-301a-3p
- mmu-miR-297a-5p
- mmu-miR-24-3p
- mmu-miR-324-3p
- mmu-miR-21a-5p
- mmu-miR-15a-5p
- mmu-miR-34b-5p
- mmu-miR-146a-5p
- mmu-miR-136-5p
- mmu-miR-483-5p
- mmu-miR-483-3p
- mmu-miR-362-5p
- mmu-mir-483
- mmu-miR-9-5p
- mmu-miR-124-3p
- mmu-miR-30e-5p
- mmu-miR-25-3p
- mmu-miR-301b-3p
- mmu-miR-541-5p
- mmu-miR-190a-5p
- mmu-miR-181a-5p
- mmu-miR-17-5p
- mmu-miR-23a-3p
- mmu-miR-466h-5p
- mmu-miR-223-3p
- mmu-miR-26a-5p
- mmu-miR-758-3p
